# CCCCACU

Organism: Gallus gallus
Source: miEAA, miRBase Seed family mature

microRNAs (1):
gga-miR-12228-3p
